positive regulation of cysteine-type endopeptidase activity involved in apoptotic process
Mus musculus, miEAA, miRPathDB GO Biological process mature

microRNAs (7):
mmu-miR-125b-2-3p, mmu-miR-148a-3p, mmu-miR-148b-3p, mmu-miR-152-3p, mmu-miR-1960, mmu-miR-201-5p, mmu-miR-654-5p
